Gene list: sterol transfer activity
Species: Homo sapiens
Database: Harmonizome dataset GO Molecular Function Annotations 2025
Link: http://amigo.geneontology.org/amigo/term/GO:0120015
Set type: molecular function
Association: gene-molecular function associations from curated gene annotations
Measurement: association by literature curation

Genes (30):
- ABCA1 (ATP binding cassette subfamily A member 1)
- ABCG1 (ATP binding cassette subfamily G member 1)
- ABCG5 (ATP binding cassette subfamily G member 5)
- ABCG8 (ATP binding cassette subfamily G member 8)
- APOA1 (apolipoprotein A1)
- APOA2 (apolipoprotein A2)
- APOA4 (apolipoprotein A4)
- APOA5 (apolipoprotein A5)
- APOB (apolipoprotein B)
- APOE (apolipoprotein E)
- ARV1 (ARV1 fatty acid homeostasis modulator)
- CETP (cholesteryl ester transfer protein)
- GRAMD1A (GRAM domain containing 1A)
- GRAMD1B (GRAM domain containing 1B)
- GRAMD1C (GRAM domain containing 1C)
- MTTP (microsomal triglyceride transfer protein)
- NPC1 (NPC intracellular cholesterol transporter 1)
- NPC2 (NPC intracellular cholesterol transporter 2)
- OSBP (oxysterol binding protein)
- OSBPL1A (oxysterol binding protein like 1A)
- OSBPL2 (oxysterol binding protein like 2)
- OSBPL3 (oxysterol binding protein like 3)
- OSBPL6 (oxysterol binding protein like 6)
- OSBPL7 (oxysterol binding protein like 7)
- OSBPL9 (oxysterol binding protein like 9)
- PLTP (phospholipid transfer protein)
- STARD4 (StAR related lipid transfer domain containing 4)
- STARD5 (StAR related lipid transfer domain containing 5)
- SYCP2 (synaptonemal complex protein 2)
- TSPO (translocator protein)
